GO term: propionyl-CoA C2-trimethyltridecanoyltransferase activity
Species: Homo sapiens
Database: Gene Ontology annotations
Description: Catalysis of the reaction: 4,8,12-trimethyltridecanoyl-CoA + propanoyl-CoA = 3-oxopristanoyl-CoA + CoA.
Identifier: GO:0050632
Synonyms: propionyl-CoA C(2)-trimethyltridecanoyltransferase activity
Parent terms: is a acyltransferase activity, transferring groups other than amino-acyl groups
Aspect: molecular function
Evidence codes: EXP inferred from experiment; IEA electronic annotation; ISS sequence or structural similarity; TAS traceable author statement

Genes annotated directly (1):
- SCP2 (sterol carrier protein 2): enables, EXP PMID:11734571; EXP PMID:16685654; EXP PMID:9245689; TAS; 2 more
